Organism: Homo sapiens
Source: CellMarker 2.0
Tissue: Peripheral blood
Condition: normal

Marker genes (16):
- CCL4 (C-C motif chemokine ligand 4): experiment (PMID 34975900)
- CCR7 (C-C motif chemokine receptor 7): review (PMID 27667014)
- CD80 (CD80 molecule): experiment (PMID 31921181); review (PMID 27667014)
- CD86 (CD86 molecule): experiment (PMID 31921181); review (PMID 27667014)
- CXCL10 (C-X-C motif chemokine ligand 10): review (PMID 27667014)
- FCGR1A (Fc gamma receptor Ia): reported as CD64; review (PMID 27667014)
- FCGR2A (Fc gamma receptor IIa): reported as CD32; review (PMID 27667014)
- FCGR3A (Fc gamma receptor IIIa): reported as CD16; review (PMID 27667014)
- IL-15R: review (PMID 27667014)
- IL-17R: review (PMID 27667014)
- IL-1R-1: review (PMID 27667014)
- IL-2R: review (PMID 27667014)
- IL7R (interleukin 7 receptor): reported as CD127; review (PMID 27667014)
- SELP (selectin P): reported as CD62; review (PMID 27667014)
- TLR2 (toll like receptor 2): review (PMID 27667014)
- TLR4 (toll like receptor 4): review (PMID 27667014)

Cell type: M1 macrophage, Peripheral blood
Cell Ontology: CL:0000863
Papers: Giant cells around bone biomaterials: Osteoclasts or multi-nucleated giant cells?. Acta biomaterialia 2016 (PMID 27667014) | FOXO3 Transcription Factor Regulates IL-10 Expression in Mycobacteria-Infected Macrophages, Tuning Their Polarization and the Subsequent Adaptive Immune Response. Frontiers in immunology 2020 (PMID 31921181) | Novel Insights Into Gene Signatures and Their Correlation With Immune Infiltration of Peripheral Blood Mononuclear Cells in Behcet’s Disease. Frontiers in immunology 2022 (PMID 34975900)
